# hereditary sensory neuropathy type 2C

Organism: Xenopus tropicalis
Source: Alliance of Genome Resources disease annotations
Evidence codes: IEA electronic annotation

A hereditary sensory and autonomic neuropathy type 2 characterized by peripheral nerve degeneration and progressive distal sensory loss that has material basis in homozygous or compound heterozygous mutation in the KIF1A gene on chromosome 2q37.

Associated genes (1):
- kif1a (kinesin family member 1A): implicated via orthology, IEA based on KIF1A (Hsa)

Identifier: DOID:0070147
Synonyms: hereditary sensory and autonomic neuropathy type 2C; hereditary sensory and autonomic neuropathy type IIC; hereditary sensory neuropathy, type IIC; HSAN2C; HSN2C
Parent terms: is a hereditary sensory and autonomic neuropathy type 2
